Organism: Homo sapiens
Source: Probes & Drugs

Targets (139):
- PRKCB (protein kinase C beta): biochemical pActivity 8.05
- NEK2 (NIMA related kinase 2): biochemical pActivity 5.6
- CSNK2A1 (casein kinase 2 alpha 1): biochemical pActivity 5.8
- PTK2 (protein tyrosine kinase 2): biochemical pActivity 7.0
- MAPK9 (mitogen-activated protein kinase 9): biochemical pActivity 5.7
- MAP3K5 (mitogen-activated protein kinase kinase kinase 5): biochemical pActivity 7.26
- DYRK1A (dual specificity tyrosine phosphorylation regulated kinase 1A): biochemical pActivity 8.6
- NTRK2 (neurotrophic receptor tyrosine kinase 2): biochemical pActivity 9.02
- RET (ret proto-oncogene): biochemical pActivity 8.63
- CDK5 (cyclin dependent kinase 5): biochemical pActivity 8.4
- CCND1 (cyclin D1): biochemical pActivity 7.43
- FGFR2 (fibroblast growth factor receptor 2): biochemical pActivity 9.1
- ACVRL1 (activin A receptor like type 1): biochemical pActivity 8.87
- AKT1 (AKT serine/threonine kinase 1): biochemical pActivity 8.82
- FYN (FYN proto-oncogene, Src family tyrosine kinase): biochemical pActivity 7.3
- FLT3 (fms related receptor tyrosine kinase 3): biochemical pActivity 7.9
- EGFR (epidermal growth factor receptor): biochemical pActivity 7.6
- CHEK1 (checkpoint kinase 1): biochemical pActivity 8.6
- FGFR1 (fibroblast growth factor receptor 1): biochemical pActivity 7.4
- CSNK1A1 (casein kinase 1 alpha 1): biochemical pActivity 5.9
- LTK (leukocyte receptor tyrosine kinase): biochemical pActivity 8.5
- CDK2 (cyclin dependent kinase 2): biochemical pActivity 8.41
- LIMK1 (LIM domain kinase 1): biochemical pActivity 7.0
- ITK (IL2 inducible T cell kinase): biochemical pActivity 8.1
- PLK3 (polo like kinase 3): biochemical pActivity 5.7
- PRKCQ (protein kinase C theta): biochemical pActivity 8.7
- EPHA2 (EPH receptor A2): biochemical pActivity 6.6
- JAK3 (Janus kinase 3): biochemical pActivity 8.7
- NTRK3 (neurotrophic receptor tyrosine kinase 3): biochemical pActivity 8.99
- FGFR4 (fibroblast growth factor receptor 4): biochemical pActivity 7.39
- AURKB (aurora kinase B): biochemical pActivity 8.7
- CDK7 (cyclin dependent kinase 7): biochemical pActivity 7.2
- PAK1 (p21 (RAC1) activated kinase 1): biochemical pActivity 8.3
- MARK4 (microtubule affinity regulating kinase 4): biochemical pActivity 9.1
- MAP3K10 (mitogen-activated protein kinase kinase kinase 10): biochemical pActivity 8.5
- CHEK2 (checkpoint kinase 2): biochemical pActivity 8.0
- MAPKAPK2 (MAPK activated protein kinase 2): biochemical pActivity 7.1
- FLT1 (fms related receptor tyrosine kinase 1): biochemical pActivity 8.3
- PKN2 (protein kinase N2): biochemical pActivity 9.1
- PTPN2 (protein tyrosine phosphatase non-receptor type 2): biochemical pActivity 6.4
- CDK4 (cyclin dependent kinase 4): biochemical pActivity 7.43
- AKT3 (AKT serine/threonine kinase 3): biochemical pActivity 8.2
- PIM1 (Pim-1 proto-oncogene, serine/threonine kinase): biochemical pActivity 5.5
- AXL (AXL receptor tyrosine kinase): biochemical pActivity 8.26
- PRKCZ (protein kinase C zeta): biochemical pActivity 7.3
- PDGFRA (platelet derived growth factor receptor alpha): biochemical pActivity 8.1
- JAK1 (Janus kinase 1): biochemical pActivity 9.0
- GSK3A (glycogen synthase kinase 3 alpha): biochemical pActivity 7.8
- MAPK12 (mitogen-activated protein kinase 12): biochemical pActivity 6.7
- FER (FER tyrosine kinase): biochemical pActivity 8.5
- MAP2K2 (mitogen-activated protein kinase kinase 2): biochemical pActivity 6.2
- MARK2 (microtubule affinity regulating kinase 2): biochemical pActivity 8.1
- MST1R (macrophage stimulating 1 receptor): biochemical pActivity 9.6
- PLK1 (polo like kinase 1): biochemical pActivity 5.9
- CAMK2A (calcium/calmodulin dependent protein kinase II alpha): biochemical pActivity 8.5
- PRKAA1 (protein kinase AMP-activated catalytic subunit alpha 1): biochemical pActivity 9.5
- SYK (spleen associated tyrosine kinase): biochemical pActivity 8.5
- DYRK1B (dual specificity tyrosine phosphorylation regulated kinase 1B): biochemical pActivity 8.3
- JAK2 (Janus kinase 2): biochemical pActivity 9.1
- MAPK10 (mitogen-activated protein kinase 10): biochemical pActivity 7.3
- SGK2 (serum/glucocorticoid regulated kinase 2): biochemical pActivity 8.1
- ABL1 (ABL proto-oncogene 1, non-receptor tyrosine kinase): biochemical pActivity 7.0
- MAP2K1 (mitogen-activated protein kinase kinase 1): biochemical pActivity 8.2
- CHUK (component of inhibitor of nuclear factor kappa B kinase complex): biochemical pActivity 7.3
- CLK4 (CDC like kinase 4): biochemical pActivity 8.7
- TYRO3 (TYRO3 protein tyrosine kinase): biochemical pActivity 8.0
- PRKD3 (protein kinase D3): biochemical pActivity 7.4
- ACVR1 (activin A receptor type 1): biochemical pActivity 7.2
- HCK (HCK proto-oncogene, Src family tyrosine kinase): biochemical pActivity 8.3
- GSK3B (glycogen synthase kinase 3 beta): biochemical pActivity 7.5
- MAP4K2 (mitogen-activated protein kinase kinase kinase kinase 2): biochemical pActivity 8.3
- PRKD2 (protein kinase D2): biochemical pActivity 8.6
- WEE1 (WEE1 G2 checkpoint kinase): biochemical pActivity 5.7
- DDR1 (discoidin domain receptor tyrosine kinase 1): biochemical pActivity 8.82
- MAP4K4 (mitogen-activated protein kinase kinase kinase kinase 4): biochemical pActivity 8.8
- MARK3 (microtubule affinity regulating kinase 3): biochemical pActivity 9.4
- ROCK2 (Rho associated coiled-coil containing protein kinase 2): biochemical pActivity 9.3
- CDC42BPA (CDC42 binding protein kinase alpha): biochemical pActivity 8.4
- SRC (SRC proto-oncogene, non-receptor tyrosine kinase): biochemical pActivity 7.7
- CDK1 (cyclin dependent kinase 1): biochemical pActivity 8.4
- CSK (C-terminal Src kinase): biochemical pActivity 6.22
- CCNE1 (cyclin E1): biochemical pActivity 8.41
- IGF1R (insulin like growth factor 1 receptor): biochemical pActivity 7.38
- PLK4 (polo like kinase 4): biochemical pActivity 8.1
- CDK9 (cyclin dependent kinase 9): biochemical pActivity 7.9
- KDR (kinase insert domain receptor): biochemical pActivity 8.2
- STK3 (serine/threonine kinase 3): biochemical pActivity 9.4
- ROCK1 (Rho associated coiled-coil containing protein kinase 1): biochemical pActivity 9.1
- PRKG1 (protein kinase cGMP-dependent 1): biochemical pActivity 7.74
- CAMKK2 (calcium/calmodulin dependent protein kinase kinase 2): biochemical pActivity 9.7
- PDGFRB (platelet derived growth factor receptor beta): biochemical pActivity 9.1
- PDPK1 (3-phosphoinositide dependent protein kinase 1): biochemical pActivity 8.9
- MAPK13 (mitogen-activated protein kinase 13): biochemical pActivity 6.7
- MAPK8 (mitogen-activated protein kinase 8): biochemical pActivity 7.0
- PRKX (protein kinase cAMP-dependent X-linked catalytic subunit): biochemical pActivity 9.5
- PLK2 (polo like kinase 2): biochemical pActivity 6.82
- PIM2 (Pim-2 proto-oncogene, serine/threonine kinase): biochemical pActivity 8.5
- LYN (LYN proto-oncogene, Src family tyrosine kinase): biochemical pActivity 8.2
- LRRK2 (leucine rich repeat kinase 2): biochemical pActivity 9.4
- ALK (ALK receptor tyrosine kinase): biochemical pActivity 8.3
- TBK1 (TANK binding kinase 1): biochemical pActivity 8.9
- NTRK1 (neurotrophic receptor tyrosine kinase 1): biochemical pActivity 8.52
- CAMK1D (calcium/calmodulin dependent protein kinase ID): biochemical pActivity 8.4
- CDK8 (cyclin dependent kinase 8): biochemical pActivity 7.7
- TAOK1 (TAO kinase 1): biochemical pActivity 8.0
- CSF1R (colony stimulating factor 1 receptor): biochemical pActivity 8.1
- FGFR3 (fibroblast growth factor receptor 3): biochemical pActivity 7.4
- PIK3CG (phosphatidylinositol-4,5-bisphosphate 3-kinase catalytic subunit gamma): biochemical pActivity 5.8
- IKBKE (inhibitor of nuclear factor kappa B kinase subunit epsilon): biochemical pActivity 8.3
- MAP4K5 (mitogen-activated protein kinase kinase kinase kinase 5): biochemical pActivity 9.2
- PAK4 (p21 (RAC1) activated kinase 4): biochemical pActivity 8.1
- RPS6KA3 (ribosomal protein S6 kinase A3): biochemical pActivity 8.8
- MAPK1 (mitogen-activated protein kinase 1): biochemical pActivity 6.3
- LCK (LCK proto-oncogene, Src family tyrosine kinase): biochemical pActivity 7.6
- PRKACA (protein kinase cAMP-activated catalytic subunit alpha): biochemical pActivity 9.1
- HIPK2 (homeodomain interacting protein kinase 2): biochemical pActivity 6.9
- DAPK3 (death associated protein kinase 3): biochemical pActivity 8.7
- BLK (BLK proto-oncogene, Src family tyrosine kinase): biochemical pActivity 8.8
- AKT2 (AKT serine/threonine kinase 2): biochemical pActivity 8.0
- MELK (maternal embryonic leucine zipper kinase): biochemical pActivity 9.5
- CAMK1 (calcium/calmodulin dependent protein kinase I): biochemical pActivity 7.9
- PRKCG (protein kinase C gamma): biochemical pActivity 8.5
- CLK2 (CDC like kinase 2): biochemical pActivity 7.7
- KIT (KIT proto-oncogene, receptor tyrosine kinase): biochemical pActivity 6.8
- ROS1 (ROS proto-oncogene 1, receptor tyrosine kinase): biochemical pActivity 9.46
- BTK (Bruton tyrosine kinase): biochemical pActivity 7.1
- INSR (insulin receptor): biochemical pActivity 7.67
- MET (MET proto-oncogene, receptor tyrosine kinase): biochemical pActivity 6.98
- ERBB2 (erb-b2 receptor tyrosine kinase 2): biochemical pActivity 7.35
- GRK5 (G protein-coupled receptor kinase 5): biochemical pActivity 7.6
- IRAK4 (interleukin 1 receptor associated kinase 4): biochemical pActivity 8.0
- IKBKB (inhibitor of nuclear factor kappa B kinase subunit beta): biochemical pActivity 6.6
- STK17A (serine/threonine kinase 17a): biochemical pActivity 8.6
- SIK2 (salt inducible kinase 2): biochemical pActivity 9.2
- MYLK (myosin light chain kinase): biochemical pActivity 8.0
- FLT4 (fms related receptor tyrosine kinase 4): biochemical pActivity 8.2
- AURKA (aurora kinase A): biochemical pActivity 8.6
- RPS6KB1 (ribosomal protein S6 kinase B1): biochemical pActivity 8.3
- TNK2 (tyrosine kinase non receptor 2): biochemical pActivity 8.8

Compound: STAUROSPORINE
